glucose catabolic process (GO:0006007)
Homo sapiens, miEAA, GO Annotations indirect mature

microRNAs (45):
- hsa-miR-6758-3p
- hsa-miR-603
- hsa-miR-4799-5p
- hsa-miR-3941
- hsa-miR-329-3p
- hsa-miR-6887-5p
- hsa-miR-8080
- hsa-miR-3924
- hsa-miR-375-3p
- hsa-miR-4789-5p
- hsa-miR-8485
- hsa-miR-6072
- hsa-miR-4533
- hsa-miR-335-5p
- hsa-miR-5011-5p
- hsa-miR-6891-3p
- hsa-miR-409-3p
- hsa-miR-3191-3p
- hsa-miR-5580-3p
- hsa-miR-4789-3p
- hsa-miR-6079
- hsa-miR-16-5p
- hsa-miR-627-3p
- hsa-miR-4302
- hsa-miR-576-5p
- hsa-miR-15b-5p
- hsa-miR-4744
- hsa-miR-1277-5p
- hsa-miR-1295b-3p
- hsa-miR-190a-3p
- hsa-miR-3202
- hsa-miR-4509
- hsa-miR-4524b-3p
- hsa-miR-568
- hsa-miR-6733-3p
- hsa-miR-3909
- hsa-miR-92b-5p
- hsa-miR-195-5p
- hsa-miR-15a-5p
- hsa-miR-362-3p
- hsa-miR-3163
- hsa-miR-6852-3p
- hsa-miR-4263
- hsa-miR-6795-5p
- hsa-miR-23a-3p
